# STAT4 (signal transducer and activator of transcription 4)

Organism: Homo sapiens
Source: TransmiR v3, literature

Activated microRNAs (1):
- hsa-mir-223: human retinal endothelial cells, Luciferase reporter assay; PMID 31415795

Repressed microRNAs (2):
- hsa-mir-506: PMID 27542202
- hsa-mir-3619: AGS;SGC-7901, ChIP, Luciferase reporter assay; PMID 32397798
